Organism: Homo sapiens
Source: Rat Genome Database disease ontology annotations
Evidence codes: EXP inferred from experiment; IAGP association of genotype and phenotype

Genes annotated directly (1):
- HSPB1 (heat shock protein family B (small) member 1): EXP from CTD; IAGP from ClinVar; IAGP from OMIM; 18 more

Disease: Charcot-Marie-Tooth disease axonal type 2F
A Charcot-Marie-Tooth disease type 2 that has material basis in mutation in the gene encoding heat-shock 27-kD protein-1 (HSPB1).
Identifier: DOID:0110163
Synonyms: autosomal dominant Charcot-Marie-Tooth disease type 2F; Charcot-Marie-Tooth disease, neuronal, type 2F; Charcot-Marie-Tooth disease type 2F; Charcot-Marie-Tooth neuronal type 2F; Charcot-Marie-Tooth neuropathy, type 2F; CMT 2F
Parent terms: is a Charcot-Marie-Tooth disease type 2; is a autosomal dominant disease
